Gene list: Eye_CT3_retinal rod cell
Species: Homo sapiens
Database: Harmonizome dataset HuBMAP ASCT+B Augmented with RNA-seq Coexpression
Set type: cell type
Association: gene-cell type associations from curated genetic association studies
Measurement: association by various assays and literature curation

Genes (8):
GNGT1, GNB1, NRL, GNAT1, PDC, SAG, RHO, NR2E3
